Organism: Homo sapiens
Source: Enrichr library ARCHS4 TFs Coexp
Set type: genes whose expression correlates most with the named gene across public RNA-seq samples
Resource: http://amp.pharm.mssm.edu/archs4

Genes (299):
ZNF268, AC073055.2, PIAS2, RSRC1, DMC1, ZNF814, LYRM7, TIAL1, RP11-43P5.1, LYPD5, RP11-586D19.1, HYPK, PDZD7, RP11-2I17.1, ZNF26, MAST4, ZNF891, KLLN, C2orf92, GAN, SPATA6L, ZNF969P, RP11-307A17.2, PER2, ZNF578,
SETP5, WTIP, ABCB9, SHOX, STPG1, KCNG4, PCNX2, HMGN1P14, OTUD6A, ZBTB25, KIF6, DRC8, PTGR2, RPS3AP46, BROX, XPNPEP3, TMEM266, OPRM1, TFAP4, SLC25A16, SENP2, ALG14, ZYG11A, CACNA1A, ZNF665,
RP11-74M13.4, LYPD4, USP27X, SLC9A4, LINC02210, OSBPL6, DMAC2L, ZNF688, SUZ12P1, GPR85, KIR3DX1, NUGGC, SPATA4, ZNF506, MMACHC, P2RX5-TAX1BP3, CA5A, ZNF66, AC006509.7, SYT12, GPLD1, SLC60A2P1, RIPPLY3, C6orf132, TMEM212,
SLC25A45, AL049794.1, RP11-154D6.2, SAMD12, INO80C, ZNF320, ZNF527, CDKL1, MTHFD2P1, AC083899.1, ZNG1E, SFI1, ATP1A4, NPFFR1, ZNF716, PLAG1, NUDT6, HOGA1, MRPS17P1, OLA1P3, OR7D2, ZNF713, TIMM50, CHST12, AC016712.1,
DNAJB5P1, GALR1, KLC3, NUBPL, RP11-484L7.2, PPP5D1P, MEIOC, SENP5, PDE4C, PCDHA10, UBTFL11, PTGIR, CCDC122, F2RL3, RSKR, SSTR2, RPS2P45, FBXO48, AC004386.4, HTRA4, PPARA, CHST5, PGBD4, ZNF793, ZBTB8B,
USHBP1, C2orf81, AC156455.2, NEK8, GSTO2, ZSWIM1, RP11-113I24.1, SCUBE1, RP11-286N22.8, CNKSR3, BTBD7P1, IZUMO2, LIPH, ADNP, HMGB1P8, TSLIG3C, LPIN3, CTSLP2, CRX, U2AF1L4, C5AR2, ZNF347, GSTT4, NAALADL2, LDHAL6CP,
ABC7-42418200C9.1, AFMID, ABCB5, SEC14L6, SLC25A48, DCUN1D3, ZNF333, LLNLF-187D8.1, LRTM1, PLA2G4C, AP4S1, MOGAT3, IQANK1, RP11-551L14.4, TMEM213, CEACAM22P, HTN1, RNASEH2B, ZBTB20, CNR2, TCF23, DPP6, SLC36A2, TRIM72, ASB18,
MYO3B, MCF2L2, GCM1, ZDHHC15, ACKR2, CYP27C1, MS4A2, RNF150, MIX23, GPR35, PMS2P2, CFAP97D1, HNRNPA1P54, MIA2, PLA2G4E, AC008686.1, GDPGP1, HYKK, C4orf36, ZNF99, FUT2, AC002429.5, GYG2P1, ZNF70, RP11-15G8.1,
PKD1L2, ZNF414, SPATA17, GSDMA, RAD52, AC110926.4, MAS1, EFCAB3, CCNB3P1, RP11-111M22.2, RP5-1000K24.2, TMEM68, SACK1F, PDE6A, UBTFL9, ZNF674, AC073065.3, SYCP3, RP1-296G17.3, MGAT4C, SPMIP8, BCDIN3D, AP006285.1, TTC39C, MARVELD3,
RP11-354K4.1, EFR3B, TRIM41, AC111200.2, GLB1L3, RP11-93O17.2, MORN3, NIFKP4, MARVELD2, SULT1A1, GABPB2, DOCK8-AS1, LRRC37A, IBA57, AP006285.2, PCDHB1, FAM76A, MPLKIP, MTCO1P2, PXMP4, FKBP9P1, SCLY, ZNF829, HCAR1, ACOXL,
H2BC26, SLC35E3, C10orf67, TLCD2, MRLN, RP11-503N18.5, RP11-358L22.2, SLFN12L, ZNF382, CTD-2521M24.4, GTF2IP7, PPIAL4G, OLA1P2, RBM22P2, FAM221A, RP11-473P24.2, FOXL2NB, CTC-281F24.3, RPSAP48, EIF4E, RHD, CYP4F8, KB-1980E6.2, PCDHA9, RP11-680E19.1,
EMX2, PDE11A, TMEM116, FAM124A, CCT6B, PPM1N, SRGAP1, UQCRHL, LRRC74B, ZNF273, SLC36A3, PDGFA, RP1-34L19.1, MDS2, CEP43, TRA2A, CFAP92, C19orf48P, RP11-455G16.1, RP11-484L7.1, AC067940.1, YWHAQP5, NOCT, PCBD2

Gene set: POU2F3 human tf ARCHS4 coexpression
